# GPI-mannose ethanolamine phosphate phosphodiesterase activity

Organism: Schizosaccharomyces pombe
Source: Gene Ontology annotations
Aspect: molecular function
Evidence codes: ISS sequence or structural similarity

A phosphoric diester hydrolase activity that removes the ethanolamine phosphate from mannose 2 of a GPI anchor.

Genes annotated directly (1):
- ted1 (phosphoprotein phosphatase): enables, ISS

Identifier: GO:0062050
Parent terms: is a phosphoric diester hydrolase activity
